Gene class: Elevated expression in CGE interneuron (brain cell type)
Species: Homo sapiens
Database: Human Protein Atlas

Genes (105):
- AARD (alanine and arginine rich domain containing protein): (cell type enhanced, 9.6 nCPM)
- ABCB5 (ATP binding cassette subfamily B member 5): (cell type enriched, 7.1 nCPM)
- ADARB2 (adenosine deaminase RNA specific B2 (inactive)): (cell type enhanced, 6682.1 nCPM)
- ADRA1B (adrenoceptor alpha 1B): (cell type enhanced, 144.7 nCPM)
- ADRA1D (adrenoceptor alpha 1D): (group enriched, 14.8 nCPM)
- ALKAL1 (ALK and LTK ligand 1): (cell type enhanced, 3.0 nCPM)
- ANKRD55 (ankyrin repeat domain 55): (group enriched, 162.8 nCPM)
- AP1S2 (adaptor related protein complex 1 subunit sigma 2): (cell type enhanced, 286.9 nCPM)
- ARL4C (ARF like GTPase 4C): (cell type enhanced, 271.4 nCPM)
- ARSF (arylsulfatase F): (cell type enhanced, 17.4 nCPM)
- ARX (aristaless related homeobox): (cell type enhanced, 50.4 nCPM)
- ASIC4 (acid sensing ion channel subunit family member 4): (group enriched, 37.7 nCPM)
- AVPR1A (arginine vasopressin receptor 1A): (group enriched, 5.1 nCPM)
- BEND4 (BEN domain containing 4): (cell type enhanced, 14.2 nCPM)
- CALB2 (calbindin 2): (cell type enhanced, 159.7 nCPM)
- CBLC (Cbl proto-oncogene C): (cell type enhanced, 3.9 nCPM)
- CBLN4 (cerebellin 4 precursor): (cell type enhanced, 72.3 nCPM)
- CCK (cholecystokinin): (cell type enhanced, 1498.4 nCPM)
- CER1 (cerberus 1, DAN family BMP antagonist): (cell type enhanced, 1.1 nCPM)
- CHRNA2 (cholinergic receptor nicotinic alpha 2 subunit): (cell type enhanced, 27.8 nCPM)
- CHRNA4 (cholinergic receptor nicotinic alpha 4 subunit): (cell type enhanced, 31.8 nCPM)
- CHRNA6 (cholinergic receptor nicotinic alpha 6 subunit): (cell type enhanced, 10.7 nCPM)
- CHRNA7 (cholinergic receptor nicotinic alpha 7 subunit): (cell type enhanced, 144.7 nCPM)
- CILP2 (cartilage intermediate layer protein 2): (cell type enhanced, 2.2 nCPM)
- CNR1 (cannabinoid receptor 1): (cell type enhanced, 892.7 nCPM)
- CNTNAP4 (contactin associated protein family member 4): (cell type enhanced, 1.0 nCPM)
- CRH (corticotropin releasing hormone): (group enriched, 168.6 nCPM)
- CXCL14 (C-X-C motif chemokine ligand 14): (cell type enriched, 1651.6 nCPM)
- DLX1 (distal-less homeobox 1): (cell type enhanced, 84.9 nCPM)
- DLX2 (distal-less homeobox 2): (cell type enhanced, 16.3 nCPM)
- DLX5 (distal-less homeobox 5): (cell type enhanced, 28.2 nCPM)
- DLX6 (distal-less homeobox 6): (group enriched, 17.6 nCPM)
- DNAJC5B (DnaJ heat shock protein family (Hsp40) member C5 beta): (group enriched, 3.3 nCPM)
- EGFL6 (EGF like domain multiple 6): (cell type enhanced, 7.2 nCPM)
- ELFN1 (extracellular leucine rich repeat and fibronectin type III domain containing 1): (cell type enhanced, 30.9 nCPM)
- ENSG00000285880: (cell type enhanced, 4.4 nCPM)
- ENTPD3 (ectonucleoside triphosphate diphosphohydrolase 3): (cell type enhanced, 185.4 nCPM)
- ERBB4 (erb-b2 receptor tyrosine kinase 4): (cell type enhanced, 8806.8 nCPM)
- EREG (epiregulin): (group enriched, 10.8 nCPM)
- EXO1 (exonuclease 1): (cell type enriched, 7.7 nCPM)
- FBN3 (fibrillin 3): (group enriched, 12.9 nCPM)
- FREM1 (FRAS1 related extracellular matrix 1): (cell type enhanced, 258.3 nCPM)
- FRMPD1 (FERM and PDZ domain containing 1): (cell type enhanced, 48.1 nCPM)
- FXYD6 (FXYD domain containing ion transport regulator 6): (cell type enhanced, 10.2 nCPM)
- GAD1 (glutamate decarboxylase 1): (cell type enhanced, 438.2 nCPM)
- GAD2 (glutamate decarboxylase 2): (group enriched, 533.6 nCPM)
- GJD2 (gap junction protein delta 2): (cell type enhanced, 9.5 nCPM)
- GRIN2D (glutamate ionotropic receptor NMDA type subunit 2D): (cell type enhanced, 74.5 nCPM)
- GRPR (gastrin releasing peptide receptor): (group enriched, 19.2 nCPM)
- HAPLN1 (hyaluronan and proteoglycan link protein 1): (cell type enhanced, 76.2 nCPM)
- HCRTR1 (hypocretin receptor 1): (cell type enhanced, 4.4 nCPM)
- HGFAC (HGF activator): (cell type enriched, 16.0 nCPM)
- HTR3A (5-hydroxytryptamine receptor 3A): (cell type enriched, 12.4 nCPM)
- IGF1 (insulin like growth factor 1): (group enriched, 256.9 nCPM)
- IL12A (interleukin 12A): (cell type enhanced, 2.9 nCPM)
- KIT (KIT proto-oncogene, receptor tyrosine kinase): (cell type enhanced, 325.6 nCPM)
- KMO (kynurenine 3-monooxygenase): (cell type enriched, 71.0 nCPM)
- LINC02203 (long independently transcribed non-coding RNA 2203): (cell type enhanced, 1.9 nCPM)
- LMAN1L (lectin, mannose binding 1 like): (cell type enhanced, 1.5 nCPM)
- LRRC39 (leucine rich repeat containing 39): (cell type enhanced, 119.5 nCPM)
- MACC1 (MET transcriptional regulator MACC1): (cell type enhanced, 6.7 nCPM)
- MAFB (MAF bZIP transcription factor B): (group enriched, 21.9 nCPM)
- NDNF (neuron derived neurotrophic factor): (cell type enhanced, 34.8 nCPM)
- NECAB2 (N-terminal EF-hand calcium binding protein 2): (cell type enhanced, 89.7 nCPM)
- NNMT (nicotinamide N-methyltransferase): (cell type enhanced, 27.7 nCPM)
- NPAS1 (neuronal PAS domain protein 1): (cell type enhanced, 71.4 nCPM)
- NPBWR1 (neuropeptides B and W receptor 1): (cell type enhanced, 7.1 nCPM)
- NPR3 (natriuretic peptide receptor 3): (cell type enhanced, 29.3 nCPM)
- NR2E1 (nuclear receptor subfamily 2 group E member 1): (group enriched, 26.1 nCPM)
- NRIP3 (nuclear receptor interacting protein 3): (cell type enhanced, 202.5 nCPM)
- NXPH2 (neurexophilin 2): (group enriched, 192.4 nCPM)
- PCDH8 (protocadherin 8): (cell type enhanced, 75.5 nCPM)
- PCP4L1 (Purkinje cell protein 4 like 1): (group enriched, 72.6 nCPM)
- PKP2 (plakophilin 2): (group enriched, 136.5 nCPM)
- PLSCR5 (phospholipid scramblase family member 5): (group enriched, 4.4 nCPM)
- PNOC (prepronociceptin): (cell type enhanced, 38.9 nCPM)
- POU3F4 (POU class 3 homeobox 4): (cell type enhanced, 21.3 nCPM)
- PRELID2 (PRELI domain containing 2): (cell type enhanced, 595.0 nCPM)
- PRLHR (prolactin releasing hormone receptor): (cell type enhanced, 19.6 nCPM)
- PROP1 (PROP paired-like homeobox 1): (cell type enhanced, 1.5 nCPM)
- PROX1 (prospero homeobox 1): (cell type enhanced, 244.6 nCPM)
- PTHLH (parathyroid hormone like hormone): (group enriched, 45.9 nCPM)
- RELN (reelin): (cell type enhanced, 1703.7 nCPM)
- RGS12 (regulator of G protein signaling 12): (cell type enhanced, 657.8 nCPM)
- SCG2 (secretogranin II): (cell type enhanced, 475.9 nCPM)
- SCTR (secretin receptor): (cell type enhanced, 5.9 nCPM)
- SHISA8 (shisa family member 8): (cell type enhanced, 88.0 nCPM)
- SHISAL2B (shisa like 2B): (cell type enhanced, 5.7 nCPM)
- SLC10A4 (solute carrier family 10 member 4): (cell type enriched, 42.9 nCPM)
- SLC17A8 (solute carrier family 17 member 8): (cell type enhanced, 16.4 nCPM)
- SLC25A48 (solute carrier family 25 member 48): (cell type enhanced, 133.4 nCPM)
- SLC32A1 (solute carrier family 32 member 1): (group enriched, 50.6 nCPM)
- SLC6A2 (solute carrier family 6 member 2): (cell type enriched, 3.5 nCPM)
- SP7 (Sp7 transcription factor): (cell type enhanced, 1.4 nCPM)
- SP8 (Sp8 transcription factor): (cell type enriched, 13.7 nCPM)
- SP9 (Sp9 transcription factor): (cell type enhanced, 12.0 nCPM)
- SYCE1L (synaptonemal complex central element protein 1 like): (cell type enhanced, 22.4 nCPM)
- TAC3 (tachykinin precursor 3): (cell type enhanced, 111.6 nCPM)
- TCIM (transcriptional and immune response regulator): (cell type enhanced, 27.8 nCPM)
- THSD7B (thrombospondin type 1 domain containing 7B): (cell type enhanced, 635.3 nCPM)
- TIPE3 (TNF alpha induced protein 8 like 3): (cell type enhanced, 56.2 nCPM)
- VAX1 (ventral anterior homeobox 1): (cell type enhanced, 7.1 nCPM)
- VIP (vasoactive intestinal peptide): (cell type enriched, 396.1 nCPM)
- VSTM2A (V-set and transmembrane domain containing 2A): (cell type enhanced, 64.0 nCPM)
- ZAR1 (zygote arrest 1): (cell type enhanced, 1.6 nCPM)
